Gene set: decreased igg2b level
Species: Mus musculus (genes given as human orthologs)
Database: Harmonizome dataset MPO Gene-Phenotype Associations
Description: less than normal immunoglobulin class G2b level (Mammalian Phenotype Ontology, MP_0008497)
Link: http://www.informatics.jax.org/searches/Phat.cgi?id=MP:0008497
Set type: phenotype
Association: gene-phenotype associations from phenotyping studies of knockout mice
Measurement: association by various assays depending on phenotype

Genes (59):
- AICDA (activation induced cytidine deaminase)
- ATM (ATM serine/threonine kinase)
- AVPR1A (arginine vasopressin receptor 1A)
- BACH2 (BACH transcriptional regulator 2)
- CARD11 (caspase recruitment domain family member 11)
- CD180 (CD180 molecule)
- CD19 (CD19 molecule)
- CD28 (CD28 molecule)
- CD40 (CD40 molecule)
- CD40LG (CD40 ligand)
- CD79A (CD79a molecule)
- CD83 (CD83 molecule)
- CR2 (complement C3d receptor 2)
- DLL1 (delta like canonical Notch ligand 1)
- FCER1G (Fc epsilon receptor Ig)
- FCER2 (Fc epsilon receptor II)
- FPR2 (formyl peptide receptor 2)
- GCNT3 (glucosaminyl (N-acetyl) transferase 3, mucin type)
- GIMAP1-GIMAP5 (GIMAP1-GIMAP5 readthrough)
- HOXC4 (homeobox C4)
- ICOS (inducible T cell costimulator)
- ICOSLG (inducible T cell costimulator ligand)
- IFNG (interferon gamma)
- IGHD (immunoglobulin heavy constant delta)
- IGHM (immunoglobulin heavy constant mu)
- IGLL1 (immunoglobulin lambda like polypeptide 1)
- IKZF3 (IKAROS family zinc finger 3)
- IL17A (interleukin 17A)
- IL21R (interleukin 21 receptor)
- IL6ST (interleukin 6 cytokine family signal transducer)
- IRF1 (interferon regulatory factor 1)
- ITFG2 (integrin alpha FG-GAP repeat containing 2)
- ITPKB (inositol-trisphosphate 3-kinase B)
- LIG4 (DNA ligase 4)
- LY86 (lymphocyte antigen 86)
- MAP3K14 (mitogen-activated protein kinase kinase kinase 14)
- MAP4K3 (mitogen-activated protein kinase kinase kinase kinase 3)
- MYD88 (MYD88 innate immune signal transduction adaptor)
- NEDD4 (NEDD4 E3 ubiquitin protein ligase)
- NFATC1 (nuclear factor of activated T cells 1)
- NFKB2 (nuclear factor kappa B subunit 2)
- NFKBIA (NFKB inhibitor alpha)
- PIK3AP1 (phosphoinositide-3-kinase adaptor protein 1)
- PIK3CD (phosphatidylinositol-4,5-bisphosphate 3-kinase catalytic subunit delta)
- POU2AF1 (POU class 2 homeobox associating factor 1)
- PVR (PVR cell adhesion molecule)
- REL (REL proto-oncogene, NF-kB subunit)
- RIF1 (replication timing regulatory factor 1)
- RNF8 (ring finger protein 8)
- SH2D1A (SH2 domain containing 1A)
- SH2D3C (SH2 domain containing 3C)
- SPIB (Spi-B transcription factor)
- SPPL2A (signal peptide peptidase like 2A)
- SYK (spleen associated tyrosine kinase)
- SYTL1 (synaptotagmin like 1)
- TIPE2 (TNF alpha induced protein 8 like 2)
- TNFRSF13C (TNF receptor superfamily member 13C)
- TNFSF15 (TNF superfamily member 15)
- VAV2 (vav guanine nucleotide exchange factor 2)
